basal cell carcinoma
Homo sapiens, DISEASES (Jensen lab), knowledge channel; confidence from 1 to 5

A skin carcinoma affecting basal cells.

Identifier: DOID:2513
Synonyms: Basal Cell Cancer; basal cell cancers; basal cell carcinoma of skin; basal cell carcinomas; basal cell epithelioma; Basal Cell Epitheliomas
Parent terms: is a skin carcinoma; is a Basal Cell Neoplasms
Child terms with annotated genes: Multiple Basal Cell Carcinoma (2)

Genes annotated directly (6):
- ACTB (actin beta): confidence 2, AmyCo
- ACTG1 (actin gamma 1): confidence 2, AmyCo
- KRT1 (keratin 1): confidence 4, AmyCo
- KRT14 (keratin 14): confidence 4, AmyCo
- KRT5 (keratin 5): confidence 4, AmyCo
- LGALS7 (galectin 7): confidence 2, AmyCo

Further genes annotated to more specific terms (2):
- PTCH1 (patched 1)
- SUFU (SUFU negative regulator of hedgehog signaling)
